Organism: Mus musculus
Source: miEAA, miRTarBase mature

microRNAs (8):
- mmu-miR-466i-3p
- mmu-miR-669m-3p
- mmu-miR-467g
- mmu-miR-297b-3p
- mmu-miR-466e-3p
- mmu-miR-466n-3p
- mmu-miR-466a-3p
- mmu-miR-466d-3p

microRNA set: Rbbp5
